Organism: Homo sapiens
Source: Gene Ontology annotations
Aspect: biological process
Evidence codes: IEA electronic annotation

Genes annotated directly (1):
- WNT7B (Wnt family member 7B): involved in, IEA

Further genes annotated to more specific terms (7):
USH1C, PLS1, TWF2, VIL1, EZR, CDHR2, CDHR5

GO term: regulation of cell projection size
A process that modulates the size of a cell projection.
Identifier: GO:0032536
Parent terms: is a regulation of cellular component size
Child terms with annotated genes: regulation of microvillus length (7)
